Organism: Homo sapiens
Source: Harmonizome dataset Phosphosite Textmining Biological Term Annotations
Set type: biological term
Association: protein-biological term associations by occurrence of biological term in abstracts of publications describing phosphosite on protein
Measurement: association by text-mining

Genes (384):
DBNL, NET1, EPHA3, GMFG, EGFR, RET, LIMK2, DIAPH2, RB1, DAG1, AKAP13, IFI16, SYN3, MED28, TAGLN, LYN, TRIP6, NYAP2, WASL, RTKN, SOX9, CANX, NPM1, PAK2, GIT1,
TAGLN2, PECAM1, SDCBP, WIPF1, GSK3B, SH2B1, WWTR1, NPHS1, NGEF, VASP, INSR, ITGA4, PPP1R14A, PPP1R9B, PSTPIP1, EMD, VCL, WAS, OCLN, ARHGAP5, PEA15, ARHGEF2, FSCN1, RRN3, RACK1,
IRS1, CREB1, ZAP70, SMAD3, SYN2, ARHGAP24, DCD, GRIA1, TRIO, JUND, LSP1, ADD2, ADAP1, ATR, ICAM3, RAPH1, SPN, RELA, RIN1, S100A9, GP1BB, DMTN, MAPK8IP3, SVIL, AQP2,
LCP2, EVL, MYH9, PLN, NCKIPSD, RPS6KB1, CDC42BPA, ANXA1, MAPK8, CAV2, ARPC5, ERBB2, RAPGEF1, DEF6, IQGAP1, CDK1, PIK3R1, AKT1, MYLK2, TRIP10, EIF4B, ATP1A1, DRD2, POLR2A, PHACTR3,
RND3, CNN1, MET, ADD1, SOCS3, KDR, CYTH1, STAT5A, PRKCA, LCK, CHEK2, CTTN, FHOD1, PLCG2, CORO1A, H3C1, BAIAP2, STMN2, GAB1, TEAD4, DLGAP1, CRK, MSN, MYO5A, PLD1,
EIF2B5, SH3PXD2A, CHN2, DTNB, DBN1, AMOT, TPM1, L1CAM, KRT18, EFHD2, SMAD2, RHOQ, PDGFRA, RPS6KA1, KCNA2, MAPK14, CNN3, ARHGEF7, MAP2, ACTN1, TP53, PRKD1, PGAM1, PACSIN1, SSH2,
CDK5, IQGAP2, MIP, PTPN11, CYTH3, PODXL, PDGFRB, LASP1, TACC3, FLNA, GSK3A, JAK2, ADRB2, PTPN12, CAMK2B, SWAP70, CHEK1, PLD2, PTPN1, CDK5R1, PPP2CA, DCX, WASF2, SYK, SSH1,
PRKAA1, CAMK2A, ROCK2, MAPK3, WASF3, MYBPC3, PPP1R12A, CTNNB1, SH3KBP1, CRYAB, MAPK1, SP1, ITGB3, VAV1, AJUBA, IGF2BP1, PPP1R1B, MVB12A, ABL1, DOK1, RHOA, PAK1, TRIOBP, KIR2DL1, CTNND1,
FES, EZR, ITGB1, MAP2K1, SYN1, ERMN, EEF2, CLASP2, PRKCQ, CEACAM1, PIP5K1B, RALGAPA2, DRD3, MARCKSL1, ELK1, RHOB, AFAP1, DAB1, EPS8, ITGB2, FOXO1, AQP9, ANXA2, PRKCD, ITGB7,
SLC9A3, SORBS3, MTSS1, NREP, MRTFA, HIP1, MYO6, MAPT, TNNT2, PTPRA, PLEKHG5, PRKCZ, SH2D3C, PRKAA2, TMOD1, MYH10, CALD1, RCSD1, PXN, STK4, SLC9A1, CDH1, CDKN1B, ICAM1, SHC1,
PFN2, PRKCI, NFKBIA, S1PR1, CRKL, PEAK1, AXIN1, STK3, MYL9, TNNI3, APBB1, LCP1, GAP43, TBC1D4, CAPZA1, ILK, CCT2, PDCD6IP, EPB41, SRC, ARAP3, MAPK9, ECT2, NR1H2, EPHB2,
KIF11, TRPV4, HCLS1, MYF6, STMN1, PTK2B, ITGB4, SLK, DLG4, CFL1, HSPB1, BAIAP2L1, PIP5K1C, SDC4, EIF2S1, STAT3, SDC1, DIAPH1, MYLK, MAP2K2, SPRY4, ENAH, SYNGAP1, CBL, OSBP,
DLG2, KRT8, HSPB6, PALLD, CDKN1A, DMBT1, RALB, VAV2, KCNK2, JUN, DAPP1, ACTN4, SMG9, ARHGDIA, NF2, YAP1, MYL2, PARVA, CUL5, VIM, TIAM1, RDX, MYL12B, CAV1, NCF1,
GTF2B, LAT, ITPKA, PPP1R9A, FCGR2A, LIMK1, BAD, CORO1B, ATM, LIMA1, BCAR1, PLIN1, NHERF1, CD247, NOS3, PFN1, ARHGAP35, UTRN, SHANK3, STAT1, MTOR, ITGA3, SKAP2, VIL1, MERTK,
CCDC88A, CSF1R, PLCG1, GNAQ, TGFB1I1, PLA2G4A, GSN, DOCK6, PLAU, EIF4E, SNTB2, DSTN, SRF, ABI1, AMPH, WASF1, PAK3, ARPC1B, FLOT2, MAPKAPK2, TLN1, PTK2, LATS1, BCL10, PKN1,
CYTH2, DIAPH3, MARCKS, DYNLT1, RAF1, NECTIN2, BCL2, CORO1C, MYH2

Gene set: actin
